# transmission of nerve impulse

Organism: Danio rerio
Source: Gene Ontology annotations
Aspect: biological process
Evidence codes: IBA biological aspect of ancestor; IMP mutant phenotype

The neurological system process in which a signal is transmitted through the nervous system by a combination of action potential propagation and synaptic transmission.

Genes annotated directly (2):
- kif2a (kinesin family member 2a): acts upstream of or within, IMP PMID:34404749
- slc16a2 (solute carrier family 16 member 2): acts upstream of or within, IMP PMID:35269606

Genes annotated directly: involved in, IBA (7):
- cacng2b (calcium voltage-gated channel auxiliary subunit gamma 2b)
- cacng3b (calcium voltage-gated channel auxiliary subunit gamma 3b)
- cacng7a (calcium voltage-gated channel auxiliary subunit gamma 7a)
- cacng8b (calcium voltage-gated channel auxiliary subunit gamma 8b)
- cacng8a (calcium voltage-gated channel auxiliary subunit gamma 8a)
- cacng4b (calcium voltage-gated channel auxiliary subunit gamma 4b)
- cacng5a (calcium voltage-gated channel auxiliary subunit gamma 5a)

Further genes annotated to more specific terms (5):
depdc5 kcnmb3 s100p scn1lab sv2a

Identifier: GO:0019226
Synonyms: conduction of nerve impulse; signal transmission along a neuron
Parent terms: is a nervous system process; part of cell communication
Child terms with annotated genes: neuronal action potential propagation (2); neuronal action potential (3)
